# negative regulation of juvenile hormone biosynthetic process

Organism: Drosophila melanogaster
Source: Gene Ontology annotations
Aspect: biological process
Evidence codes: ISS sequence or structural similarity; NAS non-traceable author statement

Any process that stops, prevents, or reduces the frequency, rate or extent of the chemical reactions and pathways resulting in the formation of juvenile hormone.

Genes annotated directly (3):
- AstA (Allatostatin A): involved in, NAS PMID:10891383
- AstC (Allatostatin C): involved in, ISS PMID:11263981
- Mip (Myoinhibiting peptide precursor): involved in, NAS PMID:10891383

Shown not to apply (1):
- AstC : involved in, NAS PMID:11897399

Identifier: GO:0045968
Synonyms: down regulation of juvenile hormone biosynthetic process; down-regulation of juvenile hormone biosynthetic process; downregulation of juvenile hormone biosynthetic process; negative regulation of juvenile hormone anabolism; negative regulation of juvenile hormone biosynthesis; negative regulation of juvenile hormone formation
Parent terms: is a regulation of juvenile hormone biosynthetic process; is a negative regulation of hormone biosynthetic process; is a negative regulation of juvenile hormone metabolic process; is a negative regulation of lipid biosynthetic process
Regulates: negatively regulates juvenile hormone biosynthetic process
